Compound: PD230079
Species: Homo sapiens
Database: Probes & Drugs

Targets (5):
- ALDH1A1 (aldehyde dehydrogenase 1 family member A1): biochemical pActivity 5.25
- HTT (huntingtin): biochemical pActivity 6.05
- MAPT (microtubule associated protein tau): biochemical pActivity 4.6
- NPSR1 (neuropeptide S receptor 1): biochemical pActivity 5.0
- RORC (RAR related orphan receptor C): biochemical pActivity 5.12
